Organism: Mus musculus
Source: Gene Ontology annotations
Aspect: biological process
Evidence codes: IEA electronic annotation; IGI genetic interaction; IMP mutant phenotype; ISO sequence orthology; ISS sequence or structural similarity

Genes annotated directly (10):
- Chd7 (chromodomain helicase DNA binding protein 7): acts upstream of or within, IMP PMID:26102480
- Foxn4 (forkhead box N4): involved in, ISS
- Gata4 (GATA binding protein 4): involved in, IGI with Smad4 PMID:21330551
- Has2 (hyaluronan synthase 2): involved in, IMP PMID:10930438
- Ptpn11 (protein tyrosine phosphatase, non-receptor type 11): involved in, IEA; ISO
- Rbpj (recombination signal binding protein for immunoglobulin kappa J region): involved in, IMP PMID:14701881
- Smad4 (SMAD family member 4): involved in, IGI with Gata4 PMID:21330551
- Tbx2 (T-box 2): involved in, IMP PMID:15459098; IGI with Tbx3 PMID:22130515
- Tbx20 (T-box 20): involved in, IMP PMID:21983003
- Tbx3 (T-box 3): involved in, IGI with Tbx2 PMID:22130515

Further genes annotated to more specific terms (3):
Bmp2, Nfix, Eng

GO term: atrioventricular canal development
The progression of the atrioventricular canal over time, from its formation to the mature structure. The atrioventricular canal is the part of the heart connecting the atrium to the cardiac ventricle.
Identifier: GO:0036302
Parent terms: is a animal gross anatomical part developmental process; part of heart development
Child terms with annotated genes: atrioventricular canal morphogenesis (5)
